Phage phi-15: curated Gene Ontology annotations
Source: UniProt-GOA
Evidence codes: ISS sequence or structural similarity

host cell plasma membrane (cellular component, GO:0020002)
- 16.7 (DNA replication protein 16.7): located in, ISS
